ureter (part 1 of 3)
Sus scrofa, TISSUES (Jensen lab), experiments channel; confidence from 1 to 5

The tube that carries urine from the kidney to the bladder.

Identifier: BTO:0001409
Parent terms: part of urinary tract; part of urinary system
Aspect: BrendaTissueOBO

Genes annotated directly: confidence 0, Array (3700):
MAMLD1, C11orf53, DCLRE1B, RNF121, RASA3, ZNF674, HSPA14, RAB3B, NTNG1, NLRP7, CLDN18, A0A5G2QSM7_PIG, KDM3A, NAA38, FAM234B, PRICKLE2, TRAPPC13, MCAM, ACOT7, POLR1B, OLFML2B, PLA2G6, TBC1D19, THEMIS2, SLC20A2,
MRPS7, ST6GALNAC6, ZSWIM5, CHST12, RABGAP1L, POLE3, NLGN1, DPF1, EIF2B3, ADI1, SLC24A4, CHFR, ADAM15, MIR187, P2RX6, NXT1, P2RX1, GOLGA2, ALPL, RINL, PDSS1, PDE10A, LOC100154323, FTSJ1, LOC100519177,
ABCC2, LOC100152475, IPO8, PDE1B, CHCHD10, TBX15, SAG, MRPL10, ODAD4, ITIH2, MICALL1, LIN54, NDUFAF1, RASSF4, ZBTB8A, DEPP1, SLC25A33, GGT5, A0A287B5P1_PIG, TFE3, CENPV, TBC1D2B, DIO2, UNC80, CYP27A1,
NCALD, LOC110255232, MIR146B, SFI1, STAG1, MGAT4C, HSPA13, MYCN, MRPS31, IGDCC4, OVOL1, AGTRAP, GRM7, TNNI1, TNK2, RSAD1, EPG5, DCAF10, PLAUR, SLCO5A1, CGRRF1, HOXD13, PPP1R16B, DNASE1, CSF3,
G2E3, DBH, UBASH3B, DDN, SNRPC, F1S7L1_PIG, CYB561D1, SYNJ1, GAS2L3, ENGASE, HIVEP1, DUSP10, GK, DIPK1A, SLC68A1, GEMIN2, LHFPL7, GPD1L, OSBP2, SPP1, ZNF449, PLCG2, CIAPIN1, RBM14, WDR37,
SYT9, EVL, TRPC4, NFRKB, ETHE1, BLOC1S5, HOXD4, ZNF395, KASH5, LONRF3, SUGP2, TSR2, GRHPR, POLDIP2, RHPN2, CCDC107, CDK11, EBP, TRIO, RGS1, GAB2, DNAAF8, PDIK1L, SLCO2A1, RNF223,
TMEM140, CHRNB1, BTBD19, ING1, ADGRB3, RASSF5, CCDC71, LOC100156062, AHCYL2, SLPI, DDX24, WDR62, NEURL4, LSM3, ZPR1, MMP24, KIF1C, GALP, ZNF514, CELF1, INTS2, KPNA7, EXOSC3, DYNC1LI1, RACGAP1,
RGCC, INPP5D, RALGPS1, CARHSP1, FEM1C, CAMK1, COX18, ATG4C, FITM1, PDK4, IL11RA, TRAIP, RASL10A, COG2, MTG1, SLC26A5, WNT1, KDM1B, MAP2, CENPK, THTPA, PAQR4, EIF4E2, RPL22L1, IMPA1,
STK32A, PDE9A, LOC100622590, GLMN, DNAJC21, TBX19, ILF3, GRIP1, C2CD3, FOXA2, DCBLD1, FTH1, DMRTA2, ACADL, GOLGA5, ARNT2, NEK3, NUDT2, C6H1orf174, E2F5, SPINK4, COMMD6, METTL4, CBX8, JADE1,
RAPGEF4, COQ8A, ERCC6, RHBDD1, KIAA1143, PIGZ, TBC1D14, USP11, FXYD5, CRADD, FARP2, NRBF2, PDP2, CTCFL, ENOX2, RPL22, PHF23, JPH1, ZFAT, REG4, RAB7B, TMEM160, SSTR1, PACC1, SHISA2,
VILL, DCTN3, PFKFB1, PREX2, TXNDC17, HENMT1, LOC100620532, AWAT2, MED27, ZNF662, MAP3K14, TRIM14, SLA-DMB, MRE11, LONRF1, STYX, A0A287B4H3_PIG, ALKBH4, CSF2, AP4E1, KRT75, PREPL, VSX2, BMP5, CD300LG,
CCDC24, NEBL, CCL11, ZNF582, NKX2-3, A0A5G2RGZ8_PIG, SCN7A, CDC34, KLHL13, ZBTB2, MCTP2, GOLT1B, SEC14L2, P3H4, THG1L, CYP4V2, MSH2, CAMKK1, TMEM204, TMEM108, CCNJ, ADPRH, APOBEC3B, MTERF1, FBXO7,
STARD10, NRG4, GANC, SKA3, LRRN2, C2orf49, KDM6B, DNAAF5, UPP1, LSM11, ASTN2, SH3GL3, HMCES, SCARF2, DMTN, SHARPIN, TRIP6, TBCE, CCNB2, PNO1, THAP5, CCDC88A, SERTAD4, FAM117B, ZNF770,
PSMG3, PHF10, BSPRY, NEFM, DDX51, EPHA1, MREG, EVI5, P2RY12, THUMPD2, HMX1, STXBP5, EXOSC8, NANOS1, IRF1, CTDP1, CISD3, ABCF1, GTF3C1, NDUFB1, SIPA1L2, FOXI1, RNF182, ALKBH8, CD2BP2,
WDR24, PPP1R8, DIS3, TMEM114, LOC100522263, ZNF711, EXOSC2, BCAS4, MAN2C1, TENT4A, HGF, FAM53C, XCR1, RAPGEF5, NANS, CFI, SOX13, RBM18, PPP1R26, RIPK1, YKT6, ZC3HC1, LIG1, CDPF1, CCN4,
POLR3E, MTRR, RAI2, ZC3H4, C5orf30, LOC100737912, PUS7, TIPE3, ATP4B, FAM181B, SBSPON, BBS12, RCAN2, SEMA6C, RNF123, PAQR3, SMOC1, TTC21B, VPS8, KIF26B, GPR153, AMELX, REEP4, SLC16A7, RGS12,
TOR2A, NEK6, FKBPL, SOCS7, I3LFU3_PIG, LOC100512926, ROR2, C14H8orf74, ZNG1, TTC39C, MEPCE, SERPINA5, C4orf46, GPATCH1, B3GNT6, COL13A1, POF1B, ZNF250, STOML2, MAN1C1, LOC100152566, SLC2A5, AHSG, AGBL5, KCNG2,
TRAF2, PANX1, RRM2, TACO1, L3MBTL3, CHD7, LCOR, DNASE1L3, USP47, USP5, DNAL4, RBM23, ZNF572, PLPPR5, CLEC11A, TRIM65, MED8, DYRK3, BCL3, HOXB2, LRRK2, TMEM158, GPC4, SFSWAP, TRMT2B,
ABCA7, MOV10, DIPK1B, FADS2, HIPK3, FMN2, MLST8, WDR87, ACAD11, AKIP1, PDK2, TENM3, GDAP1L1, CEACAM16, FLOT2, NR4A2, MLX, KCNA3, PPARA, EIF2D, TUBGCP4, SYCE2, NENF, IL33, CHEK1,
LYSMD4, SLU7, ZNF684, ARHGEF5, POP5, EGLN2, TCFL5, MACO1, CHCHD4, NPM3, CLCC1, HPS5, SUGT1, ACE, NOS2, KCTD11, PDCD7, OSBPL6, STX4, PYROXD2, NOC4L, C14orf119, SCRT1, STX11, PRMT9,
MTM1, PRDM12, DUSP28, NUB1, UBE2B, HNF1A, L3MBTL2, KLHL35, HAUS6, ADAT2, ZER1, NXPE3, NKX2-1, DHX29, DIO3, NOP9, SRCIN1, CLEC1A, FBXO39, LRRC43, CLIC2, IL15RA, SLC1A7, NUDCD3, RFX5,
SLC35H1, RPA1, GPRC5B, INPP4B, DLL4, STXBP6, GPAT3, A0A5G2QZ01_PIG, IGSF11, LRRC8C, GFRA2, FKBP3, SFXN2, YLPM1, ACAD10, CCNQ, LDLRAD4, RAB20, KLHDC4, LOC100154757, LOC100522401, SLC15A2, ARHGAP6, VWF, LTBP2,
DNAH9, ITGBL1, PITX3, LRRTM3, OSBPL5, MANBA, OR6V1, MORN2, GSE1, ZBTB48, MRPL28, NAGPA, ZFYVE9, TASOR2, ZNF335, BCAP29, MIR99B, CHRDL2, FAM234A, FBXL6, UBE2G2, LOC100153240, ANKRD29, ZNF576, SYT11,
ZNF213, SPCS1, SYT1, BCL10, TRPM6, ADRB1, BICDL2, ABCG1, LOC100512549, TMEM26, ABCB1, B4GALT2, MIR1285, PAMR1, SEC61A2, USP2, MYBBP1A, FOXB1, CLEC7A, HEMK1, MCHR1, PSMC2, ANAPC10, UBXN2A, CLC,
NCMAP, ADAM11, ARHGEF11, EOGT, ECRG4, AMOTL2, WASF3, ssc-miR-365-3p, POLR3GL, PCP4L1, KCNG1, NPHP3, CHST15, MYO1G, CCDC185, PHYKPL, DTX3L, CCAR2, LOC100516039, THUMPD3, MTX1, SF3B6, FCAMR, ERCC6L2, LIN52,
ADRA1B, ATP6V1D, MTERF2, PLEKHG3, MID2, CACNA2D1, NKX2-4, A0A287AP59_PIG, SH2D3C, TRIM35, PRPS2, DNAJB14, MGAT2, CRTAP, DMRTB1, IGFALS, ACTR5, PSD3, UBE2J2, RBM24, EGFL7, NIPAL4, STRADA, CACNB2, ZNF655,
ZFYVE26, SLC1A1, SLITRK6, GRAMD1A, TFIP11, RARA, FUBP3, LRIT2, LRRC38, MIRLET7A-1, GNRHR2, MIRLET7I, DRAXIN, N4BP2, UFM1, PSAPL1, TTC39B, HSDL1, GAS7, CDH18, DEFB1, PLP1, ADSS2, LOC100152428, NLE1,
DCTN6, FOXA3, SETD1B, TTF2, AK2, DCAF11, NOAZFP, DNHD1, CFAP20, IFT27, CLEC19A, SLC7A2, PCSK4, TLR8, TUBGCP3, RPUSD3, SMAD7, PAK3, FFAR4, STARD13, ISX, IGF2BP2, SYN1, SCN4A, RFC3,
RASD1, LOC110255360, SV2A, SLC27A3, WRNIP1, SPSB3, LOC100520042, RPP30, UTP14A, VPS18, PANX2, CLTRN, PNKP, OLFM1, QPCTL, TENT5B, NPR2, OAZ2, MOB3C, ENTR1, LOC100515166, PLIN3, CCR10, ARID5A, ADCY5,
IFT43, WDR76, NOC3L, CLCN5, GTPBP2, BEND4, SPATA3, SLC7A8, NPHP1, CADM2, CASP8AP2, CXXC5, ALG5, SCN5A, ARHGEF7, SSX2IP, GJB1, CEP192, SLC8A3, SPIRE2, ADK, MIIP, JPH2, SRL, HAND1,
TMEM100, TMEM255B, PRDM15, UNC50, EVC, SPATA2L, TBC1D20, RPRD1A, ARHGEF39, SNRNP48, CHODL, MARCHF8, IZUMO2, LHX8, ADNP2, SLC7A10, MRPS11, XIRP2, MCRS1, RPS27L, ELP1, RRM2B, IRX3, C9orf152, PLAA,
NPTX2, MIR100, SUMF2, STIM2, ANKRD46, ADAMTS4, FASTK, CIART, GNB1L, I3LND9_PIG, DZIP3, DNM1, USP35, CPOX, PIGR, CRYM, PADI1, A1CF, INTS4, RNF40, F1SMH2_PIG, IL17RD, LOC100153094, SDCCAG8, GTF2H2C,
CAPN3, CMTM7, FRK, EXTL1, MAST2, REM1, COLQ, CMKLR2, PUS3, EDA, OPLAH, OR10Z1, APPL2, LIPM, GRIN2A, CD93, NKX6-1, ARHGEF15, ZNF287, RTN4IP1, LOC100155759, PRF1, GGT6, DGKE, CCL17,
ADRA2B, IRAK1BP1, WDR90, KCNJ2, STEAP1, POLL, CDKL1, DHX40, TOMM20L, GABRD, RBFOX1, DYRK2, BANP, MAIP1, SBSN, GPR183, NIN, C12orf49, REXO1, PRR35, FUT1, DMAP1, GSTZ1, TTC4, TPBG,
PARP11, TMEM168, SOX11, TGFB3, CARD19, LOC100624226, RNF157, MAD2L2, SRPK2, LOC100738412, CCDC125, SLC66A1, PRSS16, LMX1B, MFAP3, TCF23, F1RXJ3_PIG, WRAP73, ID3, TNFAIP8, SLC30A8, LOC102158088, SOX21, PCDH19, RBM15B,
DZANK1, PIGQ, MBD1, JPH4, RUFY3, CADM4, BLTP3B, EIF2AK2, GRAMD1B, SLC24A3, NCAPD3, SP6, BRINP2, MORC3, I3LAX9_PIG, WDR45, ENO4, GPT, CEP41, USP45, ING3, FAM76B, GULP1, PDZRN4, SLC7A14,
PALMD, AHRR, ALG12, PPP1R35, ABHD10, CD40, DDX52, LMTK1, UIMC1, PKD2L1, GATAD1, MAPK8IP3, TARS1, GFER, RNF214, RBM38, MGME1, PRPF3, HLX, TSPAN6, C6, PIK3R4, SEC13, CASP6, BTN1A1,
DMXL2, I3LQ36_PIG, WDR3, WNT5B, FBXL8, ARID3B, CFP, ZBTB7B, SUSD4, DTX1, DYNC2I2, DARS2, TINF2, ARRDC3, MIGA2, POGLUT3, RPL10L, DPF3, KLHDC9, FAM217B, RHBDL2, NOPCHAP1, HMX2, PSMB9, PPAT,
STAB1, RBM4B, DDX23, ACTR6, KATNB1, ITFG2, GPR37L1, CSTF2, NCOA7, TGFA, HS3ST5, MEDAG, BICRA, PMM1, PTPN21, HOXD1, RNLS, TNF, ALOX5AP, HSD17B1, GLRX3, NAA30, PRKAR1B, ZNF541, A0A5G2R6Z1_PIG,
EMID1, RAB4B, AGAP3, NDUFA5, ICE2, TMEM102, VPS37D, IZUMO1, MMAB, C4H8orf33, ZNF2, ZFP1, PSMA2, NUP42, NPAT, AMBP, SMIM19, DAPK1, SLC2A13, PELP1, PELO, GPR52, OR51G2, OXNAD1, LOC102164650,
NFATC2, SPATA13, LOC100520992, PAK1IP1, SIM2, RAB3IP, LOC100518330, ATF5, STXBP1, GGNBP2, RMC1, TMEM213, SMC4, FKRP, ssc-miR-28-5p, IGF2BP1, GLTPD2, SMPDL3A, GON7, CCDC59, LYN, PDZD7, NRIP3, GTPBP10, GOLGB1,
TRPM3, AFG1L, A0A287BQ31_PIG, ILDR2, PLPP7, C1orf112, ACKR2, DIS3L2, ZNF174, ADPRS, CCT8L2, FCRLA, PKLR, MMS22L, SP9, RXFP1, FAM110A, NHSL2, SYT16, SDAD1, ITGA11, CSKMT, LMBRD1, MRM1, AKAP9,
TTC1, TTC7A, PRXL2B, TMEM151A, TCAP, TNFRSF19, BEX1, SIX4, TMEM143, MED12L, PMEPA1, ZNF25, PAPOLG, LRRC57, RASGEF1B, CAMTA2, ARHGAP28, TXNL4A, THSD7A, CTNNA2, WDR38, DGKZ, AMPD3, CRABP2, METTL1,
CELF6, ASB8, PEX12, ETFRF1, CRTC3, PTGS1, BIN3, NARS2, ZMAT5, PILRA, FHIP1B, ITGB1BP2, LRIT1, PLA2G1B, NUDT19, CLRN3, AP4B1, F13A1, SEMA6D, PTGR2, SPAG5, AATF, METTL22, CYREN, PSMD6,
LEO1, SCNM1, POLD2, LNPK, NMUR2, RRN3, C1H15orf61, GFAP, HDAC11, CHDH, CSAD, TNFRSF17, F1RYH2_PIG, DOLK, GALNT5, LOC100154979, BOLA3, SLX4, AURKB, METTL21A, MIR196A-2, DUS1L, ANKZF1, ANAPC5, VAMP2,
PLK1, KATNA1, SASH1, FBXL18, PCLAF, TBC1D16, IFNAR2, GPATCH2L, PLPP6, AOC1, C1QTNF7, BACH1, INKA2, IZUMO1R, AKAP7, TTBK2, KCNB1, DHODH, K7GSB8_PIG, MIR98, ODF2L, MSRB1, TATDN1, ARHGAP30, RFC4,
LOC100153093, SPRY4, CNNM4, MOK, FAM114A2, EXO5, CDX2, GPN1, SBK1, DENND4B, TPRG1L, OSBPL7, DISP3, ABCB6, KCNC4, DHTKD1, FAM221B, STBD1, MRPL1, PCNP, LOC641352, CYP2U1, DOK7, SLC16A13, EZH1,
EDARADD, XRRA1, GLI4, RAB11FIP3, PPP1R14A, UFSP2, DUOXA2, NT5C, HOXB1, FIBIN, TMEM101, ARL4D, COP1, SNX2, TDG, TOMM40, DRD2, GP2, UBE2L6, LOC100738739, VCPIP1, LOC100513868, NOP2, ZW10, SERPINA3-2,
ITPKC, HPD, AMZ1, MAP7D1, URB2, SLC35F3, NRG3, ANKRD6, LANCL1, SBF1, ORC1, KCNJ14, CYP4A24, DUSP2, LMBR1L, ABHD5, CLCA2, TMEM270, KCTD12, GCKR, TREX2, ATG16L1, LRRC32, RCHY1, TSPAN2,
GATA5, TEX44, PHYHIPL, TMEM268, SNAP91, AS3MT, FAM81A, PYROXD1, MDGA2, CISH, CNIH3, AGAP2, POU3F4, SIRPB2, STK10, UNCX, RPTOR, VSNL1, ULK2, DDAH1, SLC35B3, IGSF9B, PSD, PTK2B, DNPEP,
WDR35, CCDC137, CTRL, VPS33A, ARHGEF40, HECTD4, METTL25B, GFI1B, CCDC188, SIK1, MED24, FES, SCRN3, TTC23, WNT4, PLEKHO1, KLHL14, TMED5, MYH7, LOC100158011, AVPR2, EPDR1, NPFF, EID1, ZNF276,
PAG1, TMEM42, ND6, VPS54, HSPB9, PLK2, UXT, SUMF1, ZNF438, FBXO3, LOC100515042, FGF21, ACTL10, MAP3K8, EEF1E1, MEGF11, LCORL, KCNH2, ST8SIA1, ADGRA1, SMARCD3, SOWAHB, CITED4, NACAD, SPTB,
RNF151, C4orf19, SMPD2, WDR12, PROX1, HOXA13, SEMA7A, ZNF81, EXOG, SNPH, RARS1, AVP, RABEP2, CPNE5, ESRRG, PRR19, SLC25A53, USP36, CD72, PFDN6, WIPI1, TMA16, PRICKLE3, INS, CNTROB,
TRIM13, COMMD2, CHMP6, CALCR, GGH, SLC35A1, TMEM177, PARS2, CLIP3, PRDM6, ABHD6, CPSF2, NCKAP1L, HHEX, A0A5G2R0J5_PIG, LHX2, SLC25A26, TRAPPC12, NDUFAF6, DPH1, HES3, NUDT18, F1RWE6_PIG, INTS8, MYCT1,
ELK4, MASTL, HDAC10, ADHFE1, LOC100520342, CDH7, VPS11, XPO4, LOC100737988, E2F3, SARNP, KRT25, INTS6L, CFAP70, C19orf12, WDR77, EMILIN1, CEACAM18, KHK, ADAM22, GCC2, IGSF1, CRNN, RAB4A, SLC2A6,
UBE2O, NEGR1, ELAVL3, ADAMTSL1, MAFK, PHF1, GET1, SPACA6, IPO4, MYO18B, B4GALNT1, CNP, HMBS, RAD51B, PTPN7, KCNK17, SLC5A4, LRP12, GFM1, SFT2D3, MAP3K6, DSG1, TRIM68, BCORL1, PWP1,
HCLS1, OR10S1, CACNB3, PDE11A, ssc-miR-2366, LHX6, CGREF1, ACTRT2, A0A287BKK9_PIG, GRB7, MNDA, CCNJL, TYRO3, AP3M2, ASB3, GALNT18, PRRC2B, NECTIN3, A1BG, LOC100524388, LOC110255217, CASP10, SLC5A8, MRPS18B, SH2D6,
ITGB3, NEURL1B, FZD3, SLC39A2, FAM149A, PHC1, MICAL1, S1PR2, DSE, EBF2, NOX4, A0A5G2QIM0_PIG, KMT2B, INTS5, LOC110258131, CHMP1A, MEGF8, GDPD2, NUP188, STAMBPL1, CDR2L, ZNF205, WEE2, MRPL50, EMX1,
TLR9, TLL2, PRELID2, CDKN2AIP, TRIM21, RBM41, STK17A, TAF3, G6PC3, EMC9, FLVCR1, IKBKG, ASB5, DNAJC7, SOCS4, THOC6, PCGF1, PASK, ATXN7L2, ODR4, SFRP5, LOC100738056, CCDC33, PLCL1, TIMM29,
SLC49A3, LIMK1, GATA4, ZCCHC4, OXCT1, KCNK6, PIAS4, CHCHD5, WWC2, NKIRAS2, PARVG, SDF2L1, MIR505, NPAS3, SNRPE, POLR3B, PHYHIP, PHTF1, PPM1M, SLC35F5, SMG5, GPR176, CERT1, NAGLU, JMJD6,
BMI1, RASGRP1, ANKH, HSD3B1, HMX3, PXDC1, TERF1, TAF11, HSD11B1, LDLRAD1, EVPL, TTR, GRIN3A, FRMD8, MIR205, CHST7, LOC100736569, SLC28A1, BMPER, LOC100157018, FBXO25, ZFAND2A, FGFR3, WDR46, NSUN3,
SHPRH, PRPS1, PTH2, IFIT2, SLC26A6, TTC9B, GRIK3, GSPT2, TMEM150C, ZNF830, RANBP17, ZMAT3, CD69, VMA22, ASPHD2, TAF12, HBM, TIMM21, CRLS1, SGF29, NUP35, JMY, NLRC3, MCCD1, CNTNAP1,
PIN1, LOC100517771, TCEAL4, TMEM234, VENTX, DDX47, IL17RC, TLN2, VRK3, ARHGAP23, NOLC1, PIAS3, PRRG2, CDCA4, BCS1L, LOC100522130, POLE, ZNF182, TDRKH, F1RHG2_PIG, ELL2, QRFP, FZD10, KLF1, MAB21L4,
EFNA5, CARS2, KLHDC8A, FOXRED2, GPSM3, MSI1, ZNF697, FGF23, PARP12, LIG4, CDKN2C, ADAT1, WRAP53, IMP3, COL4A5, RSRC1, SLC2A7, CCDC148, TMEM178A, LOC100622424, VSTM2B, LOC102161654, DSTYK, ALDH1A3, UPB1,
DBNL, ACVRL1, I3LP47_PIG, A0A5G2QZE0_PIG, KCNG4, TMEM126B, UBD, MIR323, VAMP1, ZNF274, CARNMT1, ARL4A, ABCF2, TBCCD1, CDKN3, SULF1, TRIB3, C3H2orf42, A0A287BI91_PIG, SELENOT, CHM, ZNF18, METRNL, MIR181C, ST3GAL4,
CNTNAP5, PLAU, RARS2, MRPS17, GLA, SPATA6, ZNF365, EDAR, SLC25A25, NAAA, KIFC3, ZBTB26, NUP93, BRCA1, LOC110259080, RAMAC, NFKBIE, SLC45A1, DHFR, BAK1, WNT7A, TLDC2, SLC25A32, C14H22orf15, STRBP,
PLD4, VCAM1, ORC5, DENR, WDR27, SIRT7, TAMALIN, TAF1A, LOC110259162, CLIP2, MIR105-2, HSD11B1L, LEMD2, UNG, F1S6W1_PIG, SSU72, LRRTM4, PRKAG2, PTPRJ, SETD6, OR5C1, EEF2KMT, BRAT1, LOXL2, FGGY,
MIR9-1, RNF122, KIF3C, FASTKD3, CD247, MAST4, CPEB1, TST, IFFO1, TBC1D22B, MAGEF1, PPRC1, SERPINB8, POLG, ART4, LOC100152878, SLC24A1, MAP2K5, DUSP13B, NOL11, MDK, CLDN14, UROD, MRPL19, SCN2B,
GGPS1, ALG6, INIP, TCF7L1, ANKRD33B, BAHD1, DNTTIP1, PDGFA, PPP1R9B, PWP2, SLC16A1, WDCP, PPP2R5D, LNPEP, SNUPN, ZBTB35, ARAP2, ATR, PCSK2, RFC1, CEP85L, SYNJ2, SIRT1, SYNDIG1L, FLYWCH1,
JAML, LRFN3, URGCP, CYP39A1, TIMM22, RRP9, ERI2, KCTD7, FNDC1, NR0B1, EED, SLC19A2, TBC1D17, GREB1L, GREM2, RAD54L2, FAM193A, AARS2, SPR, NAA16, IFNA1, SLC26A2, PCGF3, ADAM21, OSBPL10,
KIAA0754, MANSC4, HS3ST3A1, SUGCT, BBS4, SELENOO, EXOC3L4, MLN, NELFB, UTP20, SCUBE3, PTGER3, C5orf15, EML2, LOXL1, FAM131C, ALDH5A1, TFEB, TP53I13, NKIRAS1, HTR1E, HSF1, GTF2H3, NPLOC4, ADIG,
IGSF9, UTP18, NADSYN1, NHLH2, KLC4, EML3, SHE, ZNF839, BTC, MYH7B, AMBRA1, BEST1, DHX34, SLC66A3, FAM110B, SCNN1D, NDUFAF7, KIAA1958, DNAJB9, LOC110259001, C5H22orf23, TMEM145, SLC16A10, WNK3, RELN,
INHBA, PTGES3, ST3GAL1, GNG14, NCF4, POLR2H, MICU3, B9D2, PDYN, MCF2, UBA5, OTULINL, RBM42, GFOD1, LOC100513863, PNPLA8, MTO1, RIC1, GARIN5A, WRN, A0A287BGX5_PIG, PLEKHH2, SNX11, LRRC24, ACSS2,
ZBTB18, KCNJ3, ASCL4, ATP5ME, GMCL1, LYPLA2, SLC25A28, CDC25A, FN3KRP, VDAC1, WHRN, CHADL, CCKBR, NPSR1, ZBTB12, ZNF777, KIF3B, NEIL1, HYAL4-2, PLEKHD1, RCCD1, AMMECR1, NUDT14, TRMT13, OR1D5,
NLN, ATP10A, TPK1, IL2RG, STX6, TRH, CEP290, CDK2, TMC3, CLCN1, SLC52A3, NUDT5, MEIS3, NCLN, RLF, DNAJC12, UTP11, HHIPL1, NGB, DHRS1, C11orf97, RGR, SNTB2, SKOR2, HAUS7,
COLEC10, UCP3, AMN, USP21, ENTREP2, ADGRB2, RNASEH1, STAMBP, KIF24, ZNF146, CFAP65, ABHD11, APLP1, UBA7, ANGPT4, UCP2, ADAM8, AP4S1, KRT82, GPR39, ERICH3, POLR1F, TRPV5, ING2, SLC12A9,
PLLP, HLTF, LFNG, TNS4, SDSL, MIR214, STRA8, CARD14, ANLN, SHOX2, LLPH, CCDC66, NRIP1, CHD1L, TRNT1, SRSF10, SCUBE2, SYCN, NDUFA8, PTPRE, CDK14, ANKRD37, ATG9B, RPUSD1, TRAFD1,
STK32C, DDX56, LETM2, RASL12, MC3R, ITGB4, KNDC1, PNCK, WHAMM, F1RJ99_PIG, RHCE, EVI2B, HEPACAM2, MAPDA, FOXD4, NSRP1, PHLPP2, SCML2, ADCY3, SMPD3, LRRCC1, LOC100521562, ADGRG5, CHRD, C11orf80,
SLC32A1, NFXL1, ZDHHC18, OR10A4, RILP, EME1, SLC10A2, ASL, LYPD1, MN1, COL21A1, PPP2R5B, POMT1, RPAP1, SLC4A3, LOC100152206, CD248, PRR5, EIF3M, ELMOD2, PTPN23, CDC14A, NSD1, MTHFD1L, NR3C1,
CFAP58, PDIA2, LOC110255374, TFAP2A, STS-2, MATN1, SCYL3, CSRNP3, TGM3, BCAM, PKD1, TOP3B, NALF2, DIAPH3, USF2, CLASRP, NTF4, BAX, ISM1, GRB10, RABGGTA, NRL, SLC35D1, PFDN5, IRAK2,
PRSS56, SCNN1G, ZIC1, PCDH15, LRRC8B, PJA1, PKN3, SLC5A1, TTYH2, SUPT6H, REPIN1, CADPS2, POLR3F, SAMD14, GJA5, TNNT2, PRR15, PCID2, R3HCC1L, RNASEK, ROBO4, COL16A1, ARAP1, LOC100156107, NRAP,
CPN1, SLC1A3, PEAR1, LAMB3, UBR3, NDUFS5, ADGRL4, PTK7, FBXO40, PSMD9, SGCG, ZNF235, NCAPD2, GZMM, NOL6, EMC2, BCL6B, SNRPD3, ADAMTS8, MSH5, TCTN3, IL12A, PRKAA2, AK8, SYPL2,
SLFNL1, THNSL2, COL8A2, SLCO1A2, APOO, MDGA1, IL1A, RNF135, RENBP, RTCA, CENPC, HTT, ARHGAP27, PUSL1, SUMO3, TSR3, VIPAS39, CNST, APLF, CDH23, FIG4, IKBIP, KISS1, DLEC1, BUD23,
CP, COLGALT2, SLTM, SOHLH1, TMEM116, PDE7A, WDR54, VIPR1, I3LA07_PIG, SERPIND1, GON4L, CEP104, DPM2, BCL7A, IL34, FOXL1, RNF138, P3H2, GTF3C6, ENHO, BHLHA15, NDC1, DCAF13, SNED1, ADAMTSL4,
DOLPP1, DIP2B, IRF2BP1, AK1, IYD, KCTD6, LOXL4, RWDD2A, PLCD4, RAD52, VAT1L, TTI2, GAREM1, POLR1E, RBBP9, LOC102165484, PDZRN3, MINDY4, MRPL35, PER2, TESK2, PALS1, GRB14, CNTN4, OASL,
KLF9, PSMG4, NKX1-2, SHH, LBP, ECHDC3, UTP3, DNAJC5G, BLVRA, SACK1G, MRPL12, C12H17orf75, REXO5, EXTL2, MTMR4, C15orf39, ACOT6, FRMD3, DHDDS, DENND2C, ARHGEF1, GTF3C3, URM1, ACP6, NUDT1,
STRIP2, TMEM52, SLC25A47, TTC24, PRKN, LITAF, IQCC, XRCC1, JCHAIN, RXYLT1, GPR173, FIGLA, SLC30A4, EFNA4, CYFIP2, CIBAR1, MIR2411, GRP, PLAG1, A0A5G2RFA1_PIG, RAF1, INO80E, FBXO22, JAK2, APOE,
HEY2, TKTL2, TATDN3, SERTAD1, MFSD8, F12, PTGR1, UBXN8, PDIA5, TCEANC2, CCDC120, DCLRE1A, CUEDC1, TDP2, ALG2, CCDC61, RASSF10, C2orf73, SMARCE1, HOXD10, C12orf66, MFGE8, LCK, CCN5, CASR,
IL21R, OLIG1, ADARB1, TUBGCP5, TELO2, TMEM109, DHX30, MYO16, RASSF1, SPOCK2, PROM1, ABITRAM, ZNHIT6, BCAR3, OGFRL1, KIRREL3, ZNF787, IL22RA1, PPP3R1, MMRN1, TTI1, KLHL20, CILP, TBC1D15, BPIFA1,
SUSD3, PRPH, TLNRD1, MYBPC2, RRP12, DNAL1, TRIM72, WDR75, PLK3, PCED1A, CD48, RAP1GDS1, ABCA6, DSCAM, LOC100512210, ALAS2, RBM19, F1RI37_PIG, GUF1, GCC1, ZNF76, BCL7B, EIF2AK3, TM4SF18, SYNC,
RECQL5, CD22, LRP8, FDXACB1, NTM, TIGAR, SOD2, FRMPD2, BPIFB2, LOC100157987, NUDC, RIPOR1, TLCD1, FDXR, PRPSAP2, PM20D1, AMER1, CAMKV, OMA1, CCDC9, XRCC6, DNAH12, SP7, NEU1, PTGER4,
PLA1A, LHX4, OSGEPL1, TMEM25, E4F1, TMEM201, ASNS, GDF11, HACL1, PCGF6, EBNA1BP2, C5H12orf57, MNX1, MRS2, ZDHHC23, ZFTRAF1, ATP1B2, COL4A4, ENTREP1, ACACB, PLAGL1, ZNF280B, WDR91, F1RXJ8_PIG, LDLRAD3,
CCBE1, RPS6KA5, TMEM237, IL18BP, ssc-miR-155-3p, BEX3, ACSM5, UTF1, MIB2, NEURL1, ARF3, ZDHHC7, HINT3, BCCIP, ABCG8, HELB, KHDRBS3, PRLR, ZSWIM9, SH3TC1, LGI4, CSGALNACT1, RIMKLB, TMEM151B, DFFB,
LOC110255204, MX2, GFRA4, ERMARD, HEYL, EFS, TMEM198, SRPK3, BANK1, FXR2, VGLL4, CHGB, PIDD1, PCYT1B, EMILIN3, LOC100515643, SYBU, VMO1, SYT13, ESF1, P2RY14, KIAA2012, KBTBD3, RASGEF1A, SLC24A2,
GDF2, LOC100514282, PPP2R3A, HAT1, ANKS6, ZNF48, MDC1, PLCH1, MIR95, LOC100521140, SCCPDH, HES6, SLC25A21, TRIM41, HPGD, F1SUX2_PIG, LOC100152710, PYM1, DTX3, RAB26, FRG1, HOXB9, CNOT10, AR, TBPL1,
PRKCQ, ssc-miR-708-5p, FXYD2, RRS1, NOL8, PHYHD1, SNRPA1, PSEN2, ICA1, ESRRB, MAMDC4, GUCY1A1, MTARC1, SHROOM2, MESP1, MIR152, THAP12, LOC110259104, MAGOHB, LOC100525471, SLC35E2, CLCN6, INPP5F, EYA1, CEP350,
SNAPC3, AMIGO3, GRIA4, NT5DC3, UBE3A, MEIS2, PFKFB4, CBX1, RPAP3, ATP8A1, EIF4ENIF1, QRFPR, SLC38A10, POLR1A, KCND2, CA3, KAZALD1, CRTAC1, MIR504, NUDT16, DNAJC27, SYT17, VSTM2A, SCML4, MLH1,
MTIF2, HEPH, SPC25, IHH, RFFL, LIN37, CYRIA, ZBTB37, CATSPERG, MMP11, HNRNPLL, WFDC1, CHD1, NEDD4, PLEKHM3, NOSTRIN, WDR97, SLC2A11, DDRGK1, MRPS5, SCUBE1, CYP2B6B, CAV2, POU6F2, PAPLN,
ADD2, GPATCH2, SHROOM3, NIM1K, RBM12B, LIMS2, ACKR1, E2F6, NSMAF, TNNI3, APEX2, OR51F2, RTRAF, PALM2AKAP2, A0A5G2R693_PIG, SPOUT1, CATSPER2, SRGAP1, DDX31, CCNB1, TMEM120B, CMTR2, SPIDR, CADM3, UPTI,
TUBGCP2, GAST, CNKSR1, SVOP, MGAT5B, TMEM107, LDLRAD2, KIF2C, POU2AF1, IFFO2, TJAP1, LRCH2, TCHHL1, MAGI1, FBXO24, USP28, ASAP1, DOCK4, CPT2, PCYOX1L, INTS1, PRMT7, CAPRIN2, ALDH1L1, GRAP2,
PECR, RASGRP3, SNX20, DTX4, PTGFR, TMEM178B, TFF2, C1QL3, ALDH16A1, CLDN17, K7GRN6_PIG, ITGA2B, SPAG8, MTPAP, COMMD3, HIGD1A, DCUN1D4, PALB2, MPG, IFI44, GDF9, HOXD3, FAM78A, LMLN, ONECUT2,
SEMA3G, RUVBL2, CHRNA9, SACK1F, ACAA1, TAPT1, CALHM2, AIMP2, AKIRIN2, TMUB2, SOST, FXN, PRDM1, PKNOX2, MSX1, DEF6, ACOT8, EDEM2, TBC1D31, SAMD5, DYM, TRIM32, LOC100521825, LEF1, CD79B,
I3LN83_PIG, LOC100737060, TRAPPC14, PLXNB1, PBX3, ALG14, CD200, SLC33A1, BTNL9, ARHGAP44, LOC100620521, ALOX15B, TMEM129, F1RQ46_PIG, ZNF268, CYB5D2, MCM4, THAP7, ALG13, ITIH4, ANP32E, VDR, TDRD1, RGP1, GRIK5,
DZIP1, SMUG1, SECISBP2, ZNF536, ADORA2A, SMN1, SIGLEC15, NTPCR, DNM3, EDDM3B, LPCAT1, FBXO30, SPSB4, SMG6, LAMTOR2, C1GALT1C1, ATP6V1C1, GMPS, TGFB1, MMGT1, TMOD2, SSRP1, NDUFA10, LAPTM5, POMT2,
KIF17, ORAI1, ZNF34, RFTN1, ATP5MG, PYCR2, ACOT9, NFYA, CCDC92, INTS7, LOC100516084, ELAC1, KAT2A, CBLN4, TRAPPC11, FKBP1B, SRRD, SEZ6L, ERN1, ZFP30, KCNJ11, RBAK, RFX3, LOC100124654, TREM1,
PCMT1, DDX55, CACNA1E, TMEM132B, IGSF21, PHF14, LIN7B, PPP5C, RFWD3, ZAN, ADORA2B, LOC100155823, SYNGR3, HTR3A, BORCS5, WFDC3, LOC110259265, MOGAT2, ZC3H6, CASQ2, HERC6, PRKAG3, MIPEP, ZC2HC1A, NCF1,
MIR652, NKAP, PLPPR4, DAGLB, CTRB2, RUSC2, SCN8A, FAM171B, TLE2, SYK, USP54, HOXA9, CTTNBP2, HPSE2, NEDD9, OR51E2, SPNS1, SYDE2, SLC16A6, NANOG, KAZN, FANCG, SART3, AURKA, ZNF671,
SEC16B, ZNF281, PEX13, LOC110258323, GLI1, TM6SF1, STYXL1, WFDC5, PPEF1, NKX2-8, DNAJC15, MKRN2OS, TSEN34, RAB34, WBP2, NR2C1, RHBDL1, IL20RA, KCND3, PENK, IL1B2, XYLT2, CACNA1D, STYK1, P4HTM,
MYC, RFLNB, CALY, STMN2, FKBP7, GORAB, FAM20C, RAD18, GARIN1A, GLI2, HYKK, LOC100524508, PTN, LOC396787, TBC1D12, XRCC3, C19orf54, DUSP4, AP1S2, NPTX1, TAF4B, PROX2, NDOR1, HMGN3, NTMT1,
TRMT10B, STX1A, PGAP3, PRSS55, RPS11, GSDMD, HSPBAP1, H2AC1, DBNDD1, TAF13, STK33, NSMCE4A, TCF15, LINS1, ARHGDIB, WNT9B, HIRIP3, KIFC1, ZKSCAN4, SRM, TEX2, LRP2, SH3TC2, PLA2G3, COMMD8,
BLMH, FGF12, TIMM10B, FNDC3A, SCAMP5, ZFP92, S100A14, NKG7, LRRFIP2, TGDS, HDDC2, SORCS3, FBXO4, GSTCD, COL4A1, WFIKKN2, RHOV, FDPS, TRMT9B, LCN10, GPR15LG, IGSF8, RPL17-C18orf32, MAP3K21, SMC1A,
PHF7, ACADM, BET1, UCK1, ZNF622, PRIM1, TGS1, MEOX1, NME3, HPS4, DHX58, TMEM139, HOMER2, MRPL22, OGG1, CTNNBIP1, RPRML, CHAD, ACTA1, DNAJC18, DTWD1, PBDC1, GCLC, XYLT1, TSSK4,
PDPN, NOXA1, HMOX2, DHCR7, C7orf50, C8G, A0A5G2QG23_PIG, TSEN2, OR52J3, NTN4, TNPO2, ATG14, TPX2, BTG3, MTMR14, BAG4, INTS10, VWA2, LSM14B, VTI1B, B3GLCT, MIDEAS, FAM25A, SRP54, LHX9,
MDFI, ARHGAP45, PHKA1, GUCY2D, AFG2B, RDH5, ACKR5, PDE1C, OTOP3, ADGRG6, CD37, LOC102167001, NFATC2IP, DMXL1, ZNF521, MRM3, SELP, PIANP, KCNIP1, LRRC4, ZNF687, LOC100513415, C9orf131, IMMP2L, ASNSD1,
ELMO3, A0A286ZHX0_PIG, ZBTB6, C2CD5, A0A5G2QKY7_PIG, NR5A1, PPID, GATM, UACA, CORO6, METTL2A, TACC3, DENND2B, PRDM5, FAR2, AAAS, CDKAL1, CGN, ZNF646, RIC8B, COL17A1, LETM1, BAMBI, CDH16, FNDC5,
POLB, ASAH2, PITX2, TUFT1, SLC45A4, VPS16, F1SSN1_PIG, ZNF512, SFTPC, POFUT1, ALKBH2, BUD31, LYRM1, C12orf65, I3L9Z6_PIG, PMS2, HOXB5, MTAP, PRPF31, UNC13D, SPICE1, SLC4A1AP, ATXN7L1, FBXO41, RIPOR2
